Organism: Homo sapiens
Source: miEAA, miRPathDB GO Molecular function mature

microRNAs (1):
hsa-miR-6749-3p

microRNA set: calcium-transporting ATPase activity involved in regulation of presynaptic cytosolic calcium ion concentration
